Organism: Homo sapiens
Source: Probes & Drugs

Targets (4):
- OPRD1 (opioid receptor delta 1): cellular pActivity 6.12
- OPRK1 (opioid receptor kappa 1): biochemical pActivity 7.0
- OPRL1 (opioid related nociceptin receptor 1): cellular pActivity 7.4
- OPRM1 (opioid receptor mu 1): cellular pActivity 7.23

Compound: Organon
